Organism: Homo sapiens
Source: DGIdb

Targets (5):
- APOA1 (apolipoprotein A1): NCI
- BAX (BCL2 associated X, apoptosis regulator): NCI
- CDK2 (cyclin dependent kinase 2): NCI
- NFE2L2 (NFE2 like bZIP transcription factor 2): NCI
- SPP1 (secreted phosphoprotein 1): NCI

Compound: PROTEIN PHOSPHATASE INHIBITOR
